Organism: Mus musculus
Source: MSigDB 2026.2.Mm, Mammalian Phenotype Ontology

Members (6):
Acp3 Cyp19a1 Elac2 Msmb Nkx3-1 Pten

Gene set: MP_ENLARGED_PROSTATE_GLAND_DORSOLATERAL_LOBE
increased size of the rodent prostate lobe that lies in the triangular area between urethra and seminal vesicle
Exact source: MP:0009739
